GO term: interleukin-13-mediated signaling pathway
Species: Sus scrofa
Database: Gene Ontology annotations
Description: The series of molecular signals initiated by interleukin-13 binding to its receptor on the surface of a target cell, and ending with the regulation of a downstream cellular process, e.g. transcription.
Identifier: GO:0035772
Synonyms: IL-13-mediated signaling pathway; interleukin-13-mediated signalling pathway
Parent terms: is a cytokine-mediated signaling pathway; part of cellular response to interleukin-13
Aspect: biological process
Evidence codes: IEA electronic annotation

Genes annotated directly: involved in, IEA (5):
IL13, IL13RA1, IL13RA2, IL4R, JAK1
